# MIBEFRADIL DIHYDROCHLORIDE

Organism: Homo sapiens
Source: DGIdb

Targets (7):
- AR (androgen receptor): DTC
- CACNA1G (calcium voltage-gated channel subunit alpha1 G): blocker; ChEMBL
- CACNA1H (calcium voltage-gated channel subunit alpha1 H): blocker; ChEMBL
- CACNA1I (calcium voltage-gated channel subunit alpha1 I): blocker; ChEMBL
- HTT (huntingtin): DTC
- KCNH2 (potassium voltage-gated channel subfamily H member 2): DTC
- NPSR1 (neuropeptide S receptor 1): DTC
